Set: Filariasis
Species: Homo sapiens
Database: Harmonizome dataset DisGeNET Gene-Disease Associations
Description: A parasitic helminthiasis infectious disease that involves parasitic infection of the lymphatics and subcutaneous tissue by nematodes of the superfamily Filarioidea. (Human Disease Ontology, DOID_1080)
Link: https://www.disgenet.org/browser/0/1/0/C0016085
Set type: disease
Association: gene-disease associations curated from genetic association studies
Measurement: genetic association by data aggregation from genome-wide association and other genetic association studies

Genes (30):
- ALKBH1 (alkB homolog 1, histone H2A dioxygenase)
- TLR4 (toll like receptor 4)
- CHIT1 (chitinase 1)
- TLR2 (toll like receptor 2)
- IL4 (interleukin 4)
- GPT (glutamic--pyruvic transaminase)
- HLA-A (major histocompatibility complex, class I, A)
- TGM1 (transglutaminase 1)
- LGALS2 (galectin 2)
- TNFRSF18 (TNF receptor superfamily member 18)
- HSPA8 (heat shock protein family A (Hsp70) member 8)
- F13B (coagulation factor XIII B chain)
- IL2 (interleukin 2)
- ABO (ABO, alpha 1-3-N-acetylgalactosaminyltransferase and alpha 1-3-galactosyltransferase)
- CALU (calumenin)
- MBL2 (mannose binding lectin 2)
- IFNG (interferon gamma)
- GLB1 (galactosidase beta 1)
- IL10 (interleukin 10)
- EDN1 (endothelin 1)
- SLCO6A1 (solute carrier organic anion transporter family member 6A1)
- PRDX5 (peroxiredoxin 5)
- GPT2 (glutamic--pyruvic transaminase 2)
- IL13 (interleukin 13)
- TNF (tumor necrosis factor)
- IL5 (interleukin 5)
- TTR (transthyretin)
- F13A1 (coagulation factor XIII A chain)
- GSTK1 (glutathione S-transferase kappa 1)
- DTYMK (deoxythymidylate kinase)
